GO term: nitrogen utilization
Species: Candida parapsilosis CDC317
Database: Gene Ontology annotations
Description: A series of processes that forms an integrated mechanism by which a cell or an organism detects the depletion of primary nitrogen source, usually ammonia, and then activates genes to scavenge the last traces of the primary nitrogen source and to transport and metabolize alternative nitrogen sources. The utilization process begins when the cell or organism detects nitrogen levels, includes the activation of genes whose products detect, transport or metabolize nitrogen-containing substances, and ends when nitrogen is incorporated into the cell or organism's metabolism.
Identifier: GO:0019740
Parent terms: is a response to nutrient levels; is a intracellular nitrogen homeostasis
Child terms with annotated genes: ammonia assimilation cycle (3)
Aspect: biological process
Evidence codes: IEA electronic annotation

Genes annotated directly (1):
- GAP2 (amino acid permease): acts upstream of or within, IEA

Further genes annotated to more specific terms (3):
GDH3 GLN1 GLT1
